Organism: Homo sapiens
Source: Harmonizome dataset KEA Substrates of Kinases
Set type: kinase
Association: substrate-kinase associations from low-throughput or high-throughput phosphoproteomics data
Measurement: association by data aggregation

Genes (2):
- CDC25A (cell division cycle 25A)
- NEK2 (NIMA related kinase 2)

Gene set: NEK11
NIMA-related kinase 11. This gene encodes a member of the never in mitosis gene A family of kinases. The encoded protein localizes to the nucleoli, and may function with NEK2A in the S-phase checkpoint. The encoded protein appears to play roles in DNA replication and response to genotoxic stress. Alternatively spliced transcript variants have been described.[provided by RefSeq, Mar 2009] (NCBI Entrez Gene Database, 79858)
Link: http://www.ncbi.nlm.nih.gov/gene/79858
